Gene set: BL2266 (TDP1)
Species: Homo sapiens
Database: Harmonizome dataset NURSA Protein Complexes
Set type: protein complex
Association: protein-protein complex associations by identification of protein in complex recovered using IP-MS
Measurement: protein complex by immuno-precipitation followed by mass spectrometry

Genes (89):
ANLN, ANXA2, API5, CACNA1H, CAD, CAND1, CCS, CCT3, CLASP1, CNTNAP3B, CRAMP1, DCD, DDX17, DDX39A, DDX3Y, DDX5, DLAT, DLST, DSP, EEF1A2, FLNA, FN1, GAPDH, GCN1, GTF2I,
GTF2IRD1, GTF3C5, HDAC1, HNRNPK, HNRNPU, HSP90AB1, HSPA1B, HSPA1L, HSPA2, HSPA5, HSPA6, HSPA8, HSPB1, IGFBP3, KIF15, KIF4A, KLHL7, KPNB1, LMNA, LYZ, MAD1L1, MAN2A2, MATR3, MCTP2, MKNK2,
MSH2, NDRG1, NEXN, NIBAN2, NPM1, NUMA1, OCRL, PARP1, PCBP1, PCBP2, PDHX, PFKP, PRDX1, PRPF19, PRRT3, PTBP1, PTBP2, QKI, RAB33B, RAD54B, RUVBL1, RUVBL2, S100A9, SCN11A, SEPTIN9,
SFPQ, SPTAN1, TARDBP, TDP1, TUBA1C, TUBA3E, TUBB, TUBB2A, TUBB4B, TUBB6, TXN, UBA52, UBE4A, XPO4
